Organism: Escherichia coli K-12
Source: Gene Ontology annotations
Aspect: biological process
Evidence codes: IGI genetic interaction

Genes annotated directly (1):
- nhaB (Na(+):H(+) antiporter NhaB): involved in, IGI with nhaA PMID:1317851

GO term: response to lithium ion
Any process that results in a change in state or activity of a cell or an organism (in terms of movement, secretion, enzyme production, gene expression, etc.) as a result of a lithium (Li+) ion stimulus.
Identifier: GO:0010226
Parent terms: is a response to metal ion
